Organism: Mus musculus
Source: miEAA, miRTarBase mature

microRNAs (1):
- mmu-miR-3059-5p

microRNA set: Arsj
